GO term: 4-hydroxyphenylpyruvate dioxygenase activity
Species: Candida tropicalis MYA-3404
Database: Gene Ontology annotations
Description: Catalysis of the reaction: 4-hydroxyphenylpyruvate + O2 = homogentisate + CO2.
Identifier: GO:0003868
Parent terms: is a oxidoreductase activity, acting on single donors with incorporation of molecular oxygen, incorporation of two atoms of oxygen
Aspect: molecular function
Evidence codes: IEA electronic annotation

Genes annotated directly (1):
- CTRG_01779 (uncharacterized protein): enables, IEA
